GOBP_CHOLINE_CATABOLIC_PROCESS
Homo sapiens, MSigDB 2026.2.Hs, GO biological process

choline catabolic process

Exact source: GO:0042426

Members (6):
DMGDH, SLC22A4, SLC44A1, CHDH, SLC44A2, ALDH7A1
